B cell chemotaxis
Danio rerio, Gene Ontology annotations

The directed movement of a B cell guided by a specific chemical concentration gradient. Movement may be towards a higher concentration (positive chemotaxis) or towards a lower concentration (negative chemotaxis).

Identifier: GO:0035754
Parent terms: is a lymphocyte chemotaxis
Aspect: biological process
Evidence codes: ISS sequence or structural similarity

Genes annotated directly (1):
- ch25h (cholesterol 25-hydroxylase): involved in, ISS
